Organism: Homo sapiens
Source: TFLink, small- and large-scale evidence (part 3 of 3)

Targets, continued:
ZNHIT6, LATS1, ZNF513, TUBB3, RBM10, BSX, PTPN3, CD207, TLK2, JAG1, MYEOV, DPY19L1, ALDH18A1, TDRP, UBE2W, FRMPD1, PFKM, ANKRD10, TM2D1, RPL7, PPP1R36, DROSHA, HIF1A, ZNF142, MON1B,
WDR59, TGFA, COQ9, TCTN2, MRPL21, VGF, LMTK1, MAPK8IP1, IBTK, UBE2B, ANKRD27, ATP6V1C1, ANKRD33B, PIM2, DIABLO, SMAGP, GPIHBP1, SAMD5, PHGR1, CRELD1, CRB1, ZBTB20, BIRC2, LSM5, ENPP3,
PLEKHB1, ADGRE5, USP47, BICRAL, HNRNPC, ZC3H11A, CLVS1, NAALADL2, TMEM44, SPATS2L, ATP8B1, KIF9, PPFIBP1, SIRT2, ZNF2, SEC14L5, LRG1, SUCLG1, HEPACAM2, ERICH6, SEMA3D, PSMD4, FMNL2, FCHO1, GTPBP10,
APLNR, BFSP1, DIS3L, TDRD3, API5, PRPF40B, ARHGEF17, SLC30A1, SUV39H2, DEPDC5, SCML1, ITM2C, HCLS1, AHR, MCM8, CRNN, SLC25A10, B4GALT6, ANGPTL6, MATN1, ZNF426, CCDC91, PLEKHG2, REEP3, GOLGA2,
KIF14, CCDC88B, GPAT3, ADCK1, PPP1R15B, GPR160, TMEM51, ALG5, NHSL1, TTC27, RBBP8, PLAUR, LCN15, TALDO1, CRADD, CR2, TSLIG3A, PPP1R16B, ZSCAN23, HK1, ZFYVE28, GULP1, ATG2A, ADAMTS7, KCNH5,
NBR1, PABPC1, WHAMM, SSPOP, GPR143, TATDN3, SEBOX, HSD17B1, CLASRP, SH2B3, TMCO5A, ARAP2, MARK3, GPI, FAM124A, PIR, ZBTB40, SPX, CDKL3, PPCS, NHERF1, UCK2, MICU1, TMEM167B, LRFN2,
HOMER2, ZNF70, ULBP3, USF3, THOC2, LHX2, RPS11, ALDH3A1, FUT8, COL5A2, HS3ST5, RGMB, CORO6, FKBP10, MRLN, CDH23, SURF1, MARF1, SLC8B1, IDH3G, MRPL51, ASCC2, GFAP, PACSIN1, DHRS12,
DIS3, LTC4S, TADA2B, YWHAG, NIPA2, ERCC4, CDC40, SPNS1, KLHL17, CDC123, WNK2, CRB3, WWOX, WFDC1, TSPAN4, FUBP3, PRKCZ, NHSL3, CAPN8, VAV3, AKAP8L, FAF1, SH3BP2, TRIM9, WDR83OS,
SCAI, HAUS6, MYADM, TBC1D22A, COBLL1, TRIM69, CEP85, EXOC5, MCCC2, ERP44, TAS1R2, LRRC34, FN1, TCF4, F11R, MRPS11, LARS2, NUDT4B, HSD17B4, NPR1, GAA, TTC16, EIF3D, FEM1C, ECE2,
DNPH1, PGCKA1, FNIP2, CLPTM1L, CAMKMT, PCP4, PGLYRP3, TPM1, CORO1B, DRC12, ANAPC13, SH3GLB1, ST18, SUSD4, CC2D2B, GPRC5B, WDSUB1, TMED3, SIRAL2, TNNT1, FRA10AC1, STARD7, ZBP1, GOLGA7B, SACK1H,
GRAMD2B, PTPRD, FRAS1, LEMD2, CDC50A, SOST, BCL2L10, CNPY3, SRCAP, ZFP62, TEX10, FLAD1, DRG1, SELENOP, RBM26, KCNMB3, IMPA2, GPX3, C15orf61, SHISA4, HAUS7, EIF2AK1, EIF2B2, CARD8, AADACL4,
SELENOV, NOXA1, LRTM2, RAB6A, COL9A1, DDX27, TLCD4, FANCA, MCF2L, INTS3, DBP, PTRHD1, CHCHD6, CBX6, TFG, FBXL16, ZNF274, ADM, IFT20, SLC25A27, ROBO2, DAG1, AGR3, STAB1, GRPEL2,
PSAT1, KLC4, KIAA0753, AHNAK, ANKRD13B, CFAP298, C8orf74, MITD1, STX8, H3-3A, MLF1, KIF1B, CHTOP, PATZ1, PLAC9, GSDMB, DNAJC5B, LYSMD2, TYMP, PHF14, HMGB4, CDC42SE2, ARK2N, TSSK3, SYT17,
TMEM106C, TOMM34, THAP8, CHML, NRG2, UHRF2, SRA1, WDR33, CENPV, ZBTB7C, CASK, HNMT, PLIN3, RPRD2, TRBV27, BEND7, TMEM41B, DEDD2, FKBP3, TJP3, VSIG8, ZHX1, MED13, NRCAM, GOPC,
ALKBH2, MGAT5B, PJA2, AAAS, NMU, KRTAP26-1, SBK1, RALGDS, AJUBA, NAPSA, GNB5, PLK3, HSD17B2, HLA-DQA1, FERMT1, GABPB2, PSMD8, PACS1, PTPRM, USO1, DUSP6, SETD4, TMC6, C6orf136, FAM161A,
CFAP221, MYLK4, ANAPC1, CPSF2, MESP2, VEZF1, SPAG7, RLN3, ARHGDIA, TIGD5, DYRK4, CD9, CCDC9B, DUSP14, PFKFB4, SUCNR1, NR1I2, CCDC32, POLH, PAPPA2, TMEM106A, MTMR10, PRNP, ADSS1, RHBG,
VDAC3, EMC4, VIT, APPL1, HNRNPA0, RASL11A, NUDCD3, RAD54B, RASL10A, CLSPN, SP100, PRDM1, SHISA7, RAG2, CDC42BPA, RASGRF1, KLK12, SLC52A3, DPY19L4, CYFIP2, NTF3, RIOK3, INPP1, LIMS1, RSPRY1,
PROC, ABHD8, COX17, ATM, NDUFAF1, C19orf47, NEDD8-MDP1, BCL2L12, LUZP1, CERT1, CEP19, ATPSCKMT, DHX9, ATG101, XRCC2, BAIAP3, ARL8A, LYST, ERO1B, OXLD1, LMAN2, TP53INP2, MARVELD1, SMPD4, DBNL,
BEST1, PRRT1, TRAM1, FOXJ3, SH2D1B, NCSTN, MGAT2, ELMO1, THEM4, KCNH4, ARSG, ATP6V0A2, STT3A, FAM76A, GOSR2, NHLRC2, TRAF3IP3, MEST, STK17B, DGKQ, POLG, PDCD11, REXO5, MRPL27, ADORA2A,
SLC26A6, CPED1, RAB19, CATSPERG, UBE2H, TRIM39, OTUB2, MAML2, UBE2D3, IGSF6, PARP12, SP8, NOP56, ETFDH, GRIA1, NPHP1, TLR5, TMEM150A, LCE2D, TAF1, PIK3C2A, KPNA6, FOSB, PIN1, HUS1,
HNRNPU, HMOX1, JUN, NEK10, BIN3, MTCL1, EXOSC5, MKS1, UTP11, E2F7, ERP29, SLC44A4, ATP1B1, FRMD8, MLEC, LRRC7, KCNMB4, KDM4A, ODAD4, GABRB3, SF3A3, PRLR, DMTF1, MEI1, IQSEC1,
MPHOSPH8, CAMK2N2, SLAIN1, TIE1, TUBA4B, STARD3, ADAM10, H2AC25, DCTD, DLX1, FRMD5, CNIH4, KCNC3, MICAL3, ARFGAP2, LRRN1, NEK2, TNXB, IDNK, CCDC61, PCM1, GLUL, H1-10, DUSP26, COL5A1,
TRPM8, GCSH, MYT1L, OR5M9, AVPR1A, ESPN, RASSF9, CLK3, KIF26A, ZSCAN16, BAZ1B, FZR1, CKM, COLGALT1, METTL25, CHCHD4, SEMA4C, MFSD2A, E2F4, SYNGR3, SRSF1, AKT3, WHR1, ELAVL2, TYRO3,
DST, RRM2B, LOC114841037, ZHX2, TTC24, TMEM74, SIM1, RAB7A, CEP63, PHF20, PEX16, SMIM2, ZNF425, TCAIM, NMBR, TAS1R3, DCBLD2, RBCK1, TESK1, LMNA, RETREG1, ZC4H2, DHX57, ZNF396, USP54,
GTF2I, OIP5, KCNN1, PLXNB2, TAF13, TMEM68, FBXO17, UBXN11, RASGRP2, THUMPD1, GFPT1, ZNF624, GAMT, PEX11G, COMMD3, CRISPLD2, MBD6, NMUR1, FNBP4, FDPS, RPL22L1, MANSC4, TDRD10, ANKS1A, IRX2,
EFTUD2, PPIL4, PIP4K2C, TRIM33, AADACL2, CD2AP, MEIS2, AXIN1, ESPNL, STMN1, NLGN4X, OR6C68, NHS, DIXDC1, TEKT3, DDX39A, SATL1, PPIL2, MMP26, UBTD1, THRA, PPP6R3, JAKMIP2, TMEM178B, IRF6,
MCFD2, ZSCAN5B, DIRAS2, TXNL4A, CHRNA2, STRBP, RTKN2, AIM2, VANGL1, WEE2, BBX, ZNF680, BOLL, ZNRF2, SLC5A1, GYS1, PEX19, RABGGTB, GJC3, SH2B1, TNFRSF1B, CASTOR3P, VPS51, MAP3K9, RHBDD1,
TMEM183A, B4GALT5, INKA2, CDHR2, ARF5, PHF20L1, PAIP1, MOCS3, TMEM186, CCDC124, ANKS6, NUP155, CPT1A, MAPK1IP1L, TFAP4, ZNF652, BLM, ACSM5, RELN, SLC38A9, NRXN3, DCAF8, ST8SIA5, TMEM87A, GOSR1,
MAN2A1, RAPGEF6, S100A7P3, MATN2, NUDCD1, SP5, LAIR1, CNOT9, ARHGEF12, FAM169A, OR4D6, CISD1, IGF2BP2, ABCB6, CKMT2, PEX5, TRMT61B, ZNF836, TRAPPC2B, IDH1, SMIM7, HEXB, ACTR10, DGCR2, PIK3CG,
NUDT18, RSRC1, PCYOX1L, NFKBIA, ZNF223, CCDC43, MRPL48, RNF25, DHX37, MXD3, PARG, EIF6, PRSS27, GDPD5, FLT3LG, SCNN1B, ERF, DNAJC18, STARD13, METTL2B, PITPNB, ADAM12, KANSL2, FAM117A, GTF3C2,
CC2D1A, MBOAT7, SCN4B, RALYL, RUNDC3B, PTPN14, WASHC5, NOC2L, NDUFS6, RPS6KL1, SLC38A7, CEMIP2, SPMAP2, STOML2, LOC100505841, GRK2, GFRA3, CNNM4, SPTLC2, RHOJ, ZDHHC22, UGGT1, CHIT1, COL4A2, SOS1,
DFFA, ORC2, SULT1C2, CCDC163, ALCAM, SPCS2, APOC1, STON1, DDX11, CDC5L, ABCA2, TARS2, CFL1, MKRN1, TUBGCP3, PI16, C12orf71, CHEK1, DNAJB13, SFXN5, WARS2, GPR37, TRMU, XPO7, INSL6,
PCDHB1, ZFP28, PDX1, PSMG1, ARID3B, RGS22, PRKCI, ANKRD39, DAAM2, KNSTRN, TMEM121B, KANK2, TMUB2, KASH5, TBK1, CDC25B, PSTK, FIS1, SLC2A9, PTPMT1, NUP214, ZNF143, HOXA3, ANKRD60, RALGAPB,
WWTR1, APBB2, RGS7, ZNF74, KPTN, PWWP3A, TXNRD2, ATP8B2, IVNS1ABP, RPS6KA2, ARHGAP17, PRELID3B, BRD10, HNRNPL, MEAF6, ARHGEF9, FLNA, MFSD12, LMLN, MEX3D, LATS2, ALB, NDUFAF3, SPTB, MYO7A,
CALM1, CACFD1, SRXN1, ARL10, ICAM2, PHC2, LAMB3, SETDB2, ECSIT, FGD3, WDR54, RAG1, ABHD15, SSBP2, TOR2A, TPH2, VMA21, CNTN4, GOLGA7, SCNM1, MT-ND1, SUMO2, RASA1, P4HB, ARHGDIB,
NR1H3, SLC41A3, USP26, NUP42, KNL1, USP29, HOXC6, SCG5, ZNF417, GLB1L3, GPR108, MRPS30, STAT3, DCTN2, SCG3, TMEM100, CDKL5, LAMA5, PPFIA2, TMT1A, CYP2W1, SDHAF4, LAMB2, RBFOX2, CDH2,
GPR148, NLK, HMGB1, TTC29, LTBR, C14orf180, LRRC36, THOC1, IFI30, SIRT5, WBP1L, ASH2L, HP1BP3, ARHGEF2, KDM6B, BNIPL, ZFYVE16, SNX21, ABTB3, HYAL2, GNAS, AARSD1, RTCA, PPP1R14B, PHYHD1,
OXT, GNG4, TRIM41, PSEN1, C2CD5, SMAD7, NT5DC3, RAI14, PSME3, UTP25, ANKRD52, IGF1, CACNA1S, RBIS, SLC37A1, CFAP91, EML3, FAM135B, ATP6V1H, SURF6, DPP10, PLEKHA6, ARHGAP5, RNASET2, SIPA1L1,
ATOSB, SF1, KRTAP5-11, PRKAR2B, LARP1, TRPC1, MLC1, IGFL4, TMEM203, CABP1, ANKHD1, ATG9A, PXDN, POLR3C, DYSF, NAA25, GADL1, DPYSL4, TMEM69, NALCN, SON, NOB1, PPP1R17, TRMT2A, PYGL,
NDNF, CALY, TEX12, ALOXE3, ZNF414, MORN3, ATF6B, TBCB, PBX3, GPR39, MMP24, UTP3, PGBD1, FAM110B, PRDM16, KIAA0319, GALNT8, WDR77, SMCO4, NLGN1, PKP3, NMT1, RIPK1, NAV1, TOGARAM1,
BCL2, RPL41, MTIF3, HEYL, BCHE, GSTM2, PLXNA1, OR10C1, FOXL1, HORMAD1, TMEM165, PITPNA, CHCHD2, CCL19, NLRP9, TEX47, OR2M2, H1-1, DYNLL1, BATF2, PLAT, NCOA6, LAT2, GRSF1, ZNF626,
GDF5, HACL2, B9D1, ZBTB18, TMPO, ZNF26, VWCE, RABGAP1, ZNF512, ZNF625, ATXN7L3B, USP48, HPX, SSTR5, ZNF619, TLCD5, GAS1, VPS29, MAPK10, MSC, RPN1, CHKA, NUCLEOLIN, LDHB, MAGI2,
TAMALIN, NUDT1, VAT1, ZNF627, COP1, POU5F1B, HACD2, SLC30A9, SH2D3C, RPGRIP1L, CNTN1, DERL3, LMAN1L, KNOP1, PIK3C2B, LGR4, TTLL6, AP4B1, SERTAD4, HDAC5, LRRC4, CHPF, ITGA11, TDP2, DERL1,
SPSB2, APOC4, CAMKK2, CHFR, MARK2, DNAI1, RAB30, PRSS46P, CORO1A, LTBP3, TFPI2, SLC25A33, PSMA6, VEGFA, KMT5C, ABCC2, CD8A, TAF8, SHC3, PLEKHA3, CLCNKA, NIPAL2, NUTF2, FAAH2, CHST11,
ACO1, FBL, GATA2, ZNF507, TMEM260, WDR82, NDUFB3, RPS29, SS18, JPH4, RPS19, EMID1, YWHAZ, SMIM15, DMAC2L, PC, TAMM41, LIMK2, DLC1, C2orf76, CCDC181, STK40, HBEGF, TYK2, CROCC2,
SH3YL1, CENPH, CREB3L1, NME7, AZIN2, MYC, CCT5, PCSK5, CLDN7, SHCBP1, PTGES2, MBNL2, PYROXD1, CCDC142, CD59, DDX59, MYCL, FMO4, MDK, TRMT6, PROCA1, ABCF2, KIF21A, CCDC159, ZNF83,
SEMA3A, ZNF678, RNASE7, HEATR1, ANXA2R, MORN1, C6orf62, GAB3, YJU2, SKIDA1, ZNF565, DUS1L, CAND1, DCT, ANO9, NUDT7, ZNF808, ACOT7, ARNT, INTS2, DHCR7, TLN2, PARP14, BTG1, CDK12,
POMT1, ZFPL1, LDHA, CPNE8, MED30, KIAA0319L, PEMT, SYPL1, CAP1, LRIG2, MAPKBP1, ZKSCAN4, MDH2, TMEM38A, ACLY, PTPRG, CHODL, LMBR1L, FUT1, TRIM75, DAZAP2, BLMH, RIPOR1, SGCG, CNGB1,
AMFR, ZNF580, IQANK1, POLR3GL, CUEDC1, ZMAT3, PIGU, HCN2, KIAA0586, STK17A, MARVELD2, LAMA3, ZNF550, NUP188, ALKBH3, NEUROD4, SNRNP25, SPATA33, ARHGAP4, EGFL8, CYTH3, TXNIP, SEC24D, MIDN, DPY19L3,
YRDC, DPH7, LOC441493, IPCEF1, SCAMP2, ITGB7, TSGA10, ZNF286A, CENPK, ZNF174, TGDS, TIRAP, BNIP1, MPRIP, IKBKB, SCRN1, SFXN3, VRK3, TBX1, ARNT2, LIPT2, SAXO6, SMAD1, RMND5B, TMEM185A,
RP1L1, PEX13, DBH, C5, TP53AIP1, GALNT3, PRRX1, ZNF343, CELF4, RBM47, TOP6BL, SOX14, PPP2R5C, NAP1L1, SLC22A23, SIGLEC1, GLB1L, ZDHHC24, RBM19, GAK, HSD17B6, CEACAM16, PRDX2, SMTN, CTPS1,
POLR1C, ZNF280A, ENO3, ADARB1, FOXS1, PRKAG3, LMBR1, ADARB2, RECQL5, POP7, ATP2A3, LRRC41, DPP4, FSAF1, CTU2, TMEM234, PRSS16, CHID1, TMTC3, PSMD9, SLC24A1, GAD1, NLRP4, WDR83, RIC1,
MRPL55, CCDC50, STYXL1, RNF114, ZBTB5, SERAC1, ASXL1, DHX40, MTCH1, ZFAND2B, CRYBG1, FOXI1, SRRM3, HGSNAT, PDGFC, RNF150, DNAL4, SCAND1, VILL, ASPDH, CDKN2A, MISP3, FOXA1, DLG3, RNF125,
IDE, PURB, TRPM2, ANKRD54, SUMF1, THSD7B, PPP2R2B, RUFY1, TASOR, AP4S1, SLC45A4, RAP1GDS1, CNN3, GMPS, SAP30BP, CCDC77, DOCK11, TRIM38, ARMH3, TSSK2, INO80E, ANLN, ENAH, METTL26, NPDC1,
CDK10, CENPU, FOXN4, LITAF, FXR2, GSN, FILIP1, AMN, MOB3A, RTN4R, RAC1, CNBP, NEK5, URI1, TIGD4, TRIP13, SP7, GLT8D2, RPL13A, GAREM1, COMMD7, HNRNPF, EPHA2, SRSF2, VPS18,
CEP295NL, IL17RA, HIPK3, MRRF, IQCE, DDX19B, NFE2L1, DONSON, RER1, FMR1, FERRY3, C17orf100, SLC12A7, RB1, EXOSC3, PCDH15, PPAT, ZNF625-ZNF20, SFMBT1, LRRD1, CTTN, CTNNA2, SPEF2, SRSF12, ZBTB7A,
CNDP2, BCAR1, ZNF432, TBC1D8, RPS25, LMO7, OSCAR, DDX41, ARMC10, NKPD1, UTP20, ERCC6L2, TTC39B, PRSS3, UQCR11, CDC20, C2CD2L, LAMC3, STK11IP, MAP2K4, ATP6AP1, ZDHHC21, CPT1C, YEATS4, TENT5D,
HTR1F, CCDC171, SLC16A2, CTRL, CCDC174, SERPINB3, AMY2B, GPNMB, CFAP57, SMG1, GFI1B, VCF1, HERC3, PDS5B, CCNB1, DPPA5, SEC63, DNAJC14, ITIH1, SPRY2, LACC1, CKLF-CMTM1, PROSER1, LRRC61, RHOF,
MELTF, RDM1, ZNF765, SCGB1D2, RAB11A, PRSS22, ANXA2, PLPP6, PLXNA2, HSPA14, UBE2A, CACNA1E, LAMB4, LSM6, SLC13A2, CCDC39, ANKEF1, PTGES, ABCB4, PLEKHH2, CCDC30, ITSN2, PPAN, TTBK2, ABCB9,
PNPLA1, FSBP, IRX2-DT, LILRB3, ITPRID1, TANC2, CNGA4, ALKBH8, PZP, PITRM1, STAU2, PLEKHG5, MVK, SPAG5, PLD6, RNF208, MCM3, STX17, SFN, PDIK1L, WAC, BSDC1, SHISAL2B, DPY30, FKBP14,
MOB3B, PRDM15, RFFL, SLC44A3, FBXO10, FPGT, GORASP1, OLAH, MON2, KANSL3, TRAPPC2L, LY6G6E, RP1, CCDC40, NOSTRIN, ZNFX1, TVP23A, FLVCR1, CACNA1B, PRPSAP2, LYSMD4, IMMT, ZNF41, ELP2, LRRC1,
CSTF2, CFHR4, HM13, SDF2L1, ZNF706, FAM120B, HNRNPDL, SULT1E1, LEO1, SLC4A5, TRIM37, POLD1, CSRP2, NXPH4, SYNJ2, PRR29, CPEB3, MSL2, MGAT4D, PDIA5, RPL21, CYP7B1, NTHL1, NOX4, ZDHHC1,
CRHR2, KCNH6, PSME3IP1, TARDBP, TPM2, GOLM1, CPTP, FOXH1, LY9, MCF2L2, COL8A2, ORMDL2, OTUB1, TRUB2, FADS2, LTO1, UBXN7, CALB1, APBA3, TNFSF13, IQCC, PTPRH, TENT5C, MAP1LC3B2, MEGF6,
RIMOC1, LRWD1, CLDN4, TNNI1, NDRG4, DNAJC25, SBSN, GTF2H5, HSPBAP1, CARS1, ZDHHC9, METTL22, BTF3, RAB33B, SEPTIN5, PIK3CA, EPM2A, NOL6, ZNF286B, NEK8, DNTTIP1, BAIAP2L1, DSTN, NPM3, CLEC1A,
SFT2D1, TFIP11, PUF60, HCN1, BUD13, BMF, GJC2, CALCRL, LRP2, FAT3, PPP2R5D, DHRS3, ERCC3, FUZ, VLDLR, MFSD6L, ACKR2, TM6SF1, ZFP69B, STRAP, NBAS, TPD52L2, PKD1L2, TBCEL, GALNS,
GAPDH, ARPIN, PIP4P1, DEPP1, RTEL1, HLA-A, LEF1, RIPOR2, FAM168A, SDAD1, STK32B, MSI1, RAB40A, NEK3, SMC4, SLC9D1, ABI2, SVIP, COL9A2, SRSF10, FHDC1, NHP2, RAVER1, ZBTB47, NPTN,
GARIN4, KANK3, HSD11B2, APBB3, SEMA5B, HEATR6, BPNT2, MB, SYT7, ZRSR2, MAP2K2, MORC2, TRBV11-3, AHCYL1, NXNL1, CDH15, TMEM269, FYCO1, LAMTOR2, GRIN2A, ZNF578, STX1A, OLA1, GRN, TRIM56,
ARSA, GRHL2, CIROZ, HEATR5B, NUSAP1, RMC1, SORCS1, KLHL32, RACK1, RTP2, CCL18, STK3, SHC2, RANBP17, ETAA1, VPS50, KCNJ5, SLC37A3, CLIC2, FREM1, CKB, PIN4, ATF7, SLC60A1, LAMP3,
GOLGA3, NDUFV3, GRAMD4, FBXL8, NAT16, TMEM143, RBP3, EYA2, COL17A1, HDLBP, GTF2H3, OXR1, BRF1, KMT2E, POLM, IL4I1, ATP5PB, RGS3, ZMAT2, GPD2, RPUSD4, NEBL, FBXO8, IGLV1-47, EOLA1,
AKAP9, SMIM43, FUT2, SPRR3, BRIX1, SART3, SAXO4, RANBP9, CD81, CDCA3, ARL6IP6, VSIR, GRIK2, AVL9, KLF4, CEP112, EPB41L4A, ZNF23, CELF3, KANSL1L, RAB40B, SAMD11, CMIP, SIDT2, MTRNR2L1,
FGFR4, CACUL1, RC3H2, PPM1D, ANKRD34C, SEC22A, AVPR1B, RBMX, MADCAM1, BPNT1, ZC3H15, CD302, KRTAP5-5, CEP68, PTPN2, PROZ, HECTD3, HCFC1R1, ARID5A, PBX2, SPTAN1, PLA2G6, MYL11, MADD, SLC35G1,
OR10Z1, RBBP5, UBR2, CD47, GDF15, CNTNAP2, EPN1, ZNF283, OPA3, LTAP1, PIGO, SDC1, DNAJC17, FIGNL2, BAX, SVOP, CCDC116, MKRN3, CAPN15, HPGDS, MCUR1, LOXL1, NUDT2, GNE, TMEM72,
ENG, MEOX2, PDLIM3, PRPF8, HADH, H3C1, ETF1, ZFP3, DTL, ADNP, SNRNP70, MTCL3, DAB1, CCSER1, L3MBTL1, SAR1B, BECN1, BRINP2, RBSN, FES, SERPINF1, SLC20A1, CLK2, OFCC1, DESI2,
FCRL5, RPS27, SEC61A1, EPS8L1, ZBTB8B, NEDD9, PWWP2A, WDR62, SQLE, KCNA6, HSH2D, LAS1L, ZFP30, CHMP1B, CALML6, DLG1, RAPGEF3, TNFSF12, YPEL5, NCOA5, RNASE8, IFI35, RND1, HNRNPA2B1, MBD1,
TREM1, CAMTA1, UMAD1, MRPS27, PANK2, PLEKHA7, CSRP1, TCF20, DIO1, LMNTD2, KIF17, IFNL4, SMARCD1, C16orf86, MYO9B, TOMM7, ABCA6, BID, ARL17A, R3HCC1, MRGPRF, IGFALS, TBC1D9B, ACTL6B, ING4,
GPR146, CFAP298-TCP10L, CMC1, UBE2N, WNT4, BTN3A1, TBCE, TAF4B, CYP46A1, KGD4, GNAO1, PADI2, C20orf203, PPP2R5E, LAMTOR5, PRKAG1, ARHGDIG, ANGPTL2, TMX2, DRC7, CISD2, OGFRL1, AIG1, NFYC, TMEM79,
PCSK4, MAT2B, SMAP1, HSPB7, GSKIP, RDH5, AQP7, LRBA, NELFA, RNF212, MYBBP1A, YARS1, TMEM132E, SEMA4A, IGF2, SLC5A4, OBSL1, EVA1A, GRM4, BIRC6, TARS3, ZNF516, GPHN, KYAT1, CHRNA5,
MAST1, CCDC154, SELENOF, STK16, UBALD2, SLC1A1, CATSPERD, GAL3ST4, GFOD2, G0S2, EVPLL, PPRC1, TMEM129, ZNF304, ATG10, RIN1, ZNF675, AGBL2, SCARA5, FNDC5, ZCRB1, DUSP15, PNKP, KMT2C, MSANTD2,
VPS8, IFT88, CUL5, ZNF224, DIPK2A, EPHA4, NDRG3, SERTAD2, RPAP3, VXN, SPHK1, B4GALT2, MBD2, RO60, GRM8, PDE9A, CRACR2B, PEF1, CNOT6, TDRKH, MIGA2, TSPAN9, MYOD1, DUOXA1, ZNF607,
NDUFA9, IQCH, MMS19, CASZ1, PLPP7, EMX1, PPP1R12C, GHRHR, GALM, ZNF738, MRPL44, POU2AF2, SLC16A11, TPRKB, PTPA, TAB2, SLC26A4, SEC16B, SFI1, ATG4A, NLRC3, CTU1, ARL3, KLHL12, DOK7,
MPHOSPH9, SLC38A1, KRTAP10-8, DOK3, SSTR3, GSTM3, EML6, PTGES3L, SLC19A2, EFNA3, HOMER1, ITGAE, COL27A1, CFAP99, KLHL33, BCLAF1, CNOT4, SLC6A5, NKX3-1, TRAPPC9, USP17L18, CD28, CD68, LNP1, IGLV7-43,
EEF1E1, DENND1A, TBC1D2, CYB5R3, SPTLC1, PBXIP1, PLCG1, PIP5K1B, SLC75A1, NKX6-3, APTX, ATP1A3, CDK2AP1, PRPH2, MICAL2, MAG, DLL4, PLD5, ELK3, DDAH1, TBC1D10A, GINS4, TRBJ1-5, UGT1A10, PSMD11,
MUC19, PTER, TAF12, QRSL1, SYTL1, RORC, C15orf40, AK9, AK6, DMAC2, FABP3, SLC46A1, BHLHE41, COQ4, MSH2, RPS6KA5, TFPT, DICER1, IQGAP1, EXD3, SEC16A, ESR1, TP53I11, HEXIM1, BCL7A,
UMOD, ASPG, MYLK2, IRGQ, LRRC28, LPAR5, SLC12A4, LIX1L, H2BC14, STRN4, SLC25A23, TNFRSF21, ARHGAP21, ICA1L, ZNF382, SEC61B, RPS6, CLEC16A, VAMP1, NQO2, SAMD4B, AKAIN1, XKR6, RIPK4, ZSCAN29,
PPP2R5A, COX7A2L, ERICH3, MYH9, CHD9, RIC3, RNF38, FAM89B, SIAE, MOGAT3, PICK1, PDE6C, ZNF438, CCDC59, DTWD2, FITM2, STAMBP, TMEM63B, BLTP2, EID2B, ZNF324B, FAU, COX6B2, SPG11, NIT2,
CYP4B1, ZNF260, PIP5K1C, BCL2L11, ENOSF1, COMMD1, PCNX1, MTERF2, PON2, TTC7A, PIMREG, ZNF394, CWC25, CEP83, GGA3, ZNF446, RYR1, NQO1, SLC30A6, TOX2, LAD1, SACM1L, FBXL3, ZBTB35, JMJD1C,
ISG20, IKZF2, GGN, ITGA3, TMBIM6, IRX6, SETD2, DDIAS, MNT, CHIA, ZNF239, ERG, NDUFA3, NIP7, PLEKHD1, ORAI2, KCNK12, GPX8, VAMP2, ZNF692, IFI44L, GLMP, HDAC9, OR2D3, PSMA3,
TIAL1, ZNF77, ST6GALNAC2, CDHR3, SLC25A25, ZFAT, RHOBTB3, PREB, RAD51C, ALG2, DGKA, RGR, ZNF546, SLC35D1, MYBPHL, ZNF576, RAB26, IPO8, NAGLU, SPG7, RPL7L1, SRM, VPS13C, DNAAF11, ORC6,
CCT2, ADSS2, PPIE, TMEM238, SUDS3, CCDC86, SLC2A4RG, PYGM, ATF2, SEL1L2, TRBV20OR9-2, MPP1, DPP6, HPCAL1, SGCE, STARD10, RRP1B, SIN3A, RUNX1, MIA2, FARP2, MT-ND4L, PSMG2, CDH6, MORC4,
ADGRA1, PALB2, ADAP1, FHOD1, DYNC1I2, RAB3GAP1, SNRPB, ZFAND4, SMG5, INPP5K, IL21R, CACTIN, TNIP1, UCP2, SOX5, STX18, PIDD1, CHCHD1, ZNF16, RHBDD2, PSPC1, ASDURF, ASB1, NMI, PPP1R12B,
MARCHF4, PLS1, MFSD11, GTF3C6, MTSS2, PLCH1, CAMSAP3, YJU2B, MAMSTR, GCDH, CPNE4, MUC1, SIKE1, PDZRN3, XPO6, ING3, TTC5, STAM, SAMD10, PYCR1, CD300A, DNAJB11, TIFA, ZNF511-PRAP1, ABCA3,
SPATA13, CPA1, ACADM, LMO4, SLC25A5, SMIM36, NOS3, CDKAL1, MYLIP, RNF121, CDH16, KDSR, GSK3A, SLC2A2, FAM86C1P, CFAP73, RAC2, TMPRSS9, MAPT, IPO13, TMEM177, BRI3BP, ZNF777, NCLN, MRPL53,
GGA1, KIZ, PTRH1, PALMD, BMP2, CXCR2, GALNT12, PIGG, CFAP144, LRRIQ3, ACE2, GMDS, TMOD1, RAB7B, KCNAB2, CBLL1, TGOLN2, APH1B, OR6J1, C1orf185, CCNK, GNL3L, PGPEP1, PSME4, LRRC47,
MAP1LC3B, LRP11, MRPL12, SLC12A9, UBE2S, ZNF524, SCAMP1, GLS, GSAP, FUCA1, IL5, TMCO1, AKR1B1, SRSF3, CCL25, SCGB1D1, CBX3, NUDC, ITFG1, KRT27, TAF15, ZNF280D, WDR11, RBBP4, AP3B1,
TRAV5, ISYNA1, CACYBP, KLHL36, JRK, CLEC19A, NDC1, KCNQ3, PDXK, CACNA1F, UBE4B, CNOT1, ARF3, OSBPL3, KLF15, FANCM, PSTPIP1, PIAS1, ADGRA2, THAP7, STARD4, MAP3K21, TTC3, IER5, ZNF701,
HID1, PLIN5, PDGFRA, HIRA, ABLIM1, MXD4, XPR1, RPS21, TOR1AIP1, PARL, LRCH1, STIM1, PIK3CB, TCEA1, TRAPPC8, ZNF253, SKIC3, ENTPD4, PLA2G4B, GPER1, KBTBD2, CNOT3, SGK1, SRPK2, DNM2,
COMMD6, MIR9-1HG, ACAA2, EIF5, TUBD1, SLC66A2, LINS1, TXNDC5, FOXN3, DNAJC28, ACTL7A, MAPK8IP3, SGSM2, ERMP1, ATP13A1, TSPAN6, TXNDC12, FYRD1, PARN, LOC102723971, DDB1, FBXL14, ZNF81, CSF3, ZNF577,
ONECUT2, CHAC1, DPCD, FBLN2, LZTFL1, PDE5A, CYB5R2, TOB1, DNAH14, NPM1, MKX, IMPDH1, OAZ2, HAUS8, FGR, HES6, YAF2, PPFIA4, POLD4, LENEP, ZNF473, OBSCN, RYK, CLN3, ABCC1,
WDR7, SLC35A5, C11orf52, CRYGS, ZNF226, OR1Q1, POLR2A, TMED4, FBXO38, NUDT9, HEPN1, TYW3, KRT71, COPS8, TMEM42, RAPGEFL1, EFHC1, IER3IP1, ABR, EZH1, DBF4B, ANKRD12, NGEF, JAK2, ASB3,
IFFO1, EXTL2, CTNND2, RNF139, SEL1L3, AKAP13, SUPV3L1, CNTN2, MCHR1, HAX1, POT1, MAFK, FARSB, STXBP5L, SELL, COX5A, POMGNT1, CAPN10, XKR4, TLR1, CTDSP2, EPHA6, FBXL5, CHMP1A, SERBP1,
CCDC78, PTPRZ1, SOCS5, CHL1, ABLIM2, INAFM2, TPX2, KCNK9, CCDC180, GRAMD1B, WDR47, TRBV13, FAM78B, GTF2H1, ARMC5, METTL17, METAP2, DNAJB1, ZFP1, SLC12A8, CHN2, PCTP, C16orf89, RHOBTB1, TMEM218,
EML2, SLC2A4, ATF7IP, PDCD10, POLR1B, NUMBL, ILDR1, RSU1, MYO1H, ENOPH1, CD300LG, MCEMP1, INPP5J, PSMB4, BRSK1, ELAVL3, CHMP3, IFT80, ZBTB17, BCAT1, PRR5, IQCB1, SENP5, LPAR6, LSS,
GTPBP4, UBTF, ZNF668, PCYOX1, LAT, BRSK2, SRSF4, BET1, FGF2, POLI, REEP6, ATRN, NSMCE3, PTHLH, TNFSF15, POLR2B, ZNF740, ZNF491, GDNF, MNMIP1, RPL19, NPAS2, ALDH6A1, SEC23B, TNK2,
PPP1R27, BOC, MAF1, OXCT1, LYPLA1, ATP2C2, MOK, ABTB2, FOXR1, NOL4L, KRTAP10-9, ERLN, UNC45A, SLC25A34, MANEAL, RNF2, NEDD8, RB1CC1, SNX14, IKBKG, CAAP1, SPOP, GPM6A, ME3, NEU1,
WDR90, CEP41, SPECC1, PCK2, TBL1XR1, GPN3, SOX13, KHDRBS3, CRLF3, HMGN4, CACNB3, SPOCK2, PLEKHG4, NRIP3, SELP, ZNF804B, MGAT4A, DCAF10, CTHRC1, WAPL, UBL3, PPP2R5B, RMP64, DDOST, KIAA1614,
ESRP2, ACER2, KRT7, KCNQ5, IFT74, NDEL1, ENPP6, GPBAR1, HINT2, NEXN, ATP2B1, HR, LRRC30, DUSP7, ST6GAL2, CNNM2, DCDC2B, CSNK2A1, GRM7, SCN5A, ZKSCAN5, FAM120A, SFTPB, CGGBP1, EIF2B3,
TMX4, IQCJ-SCHIP1, KIRREL2, CCL26, CNGA3, ERI2, ZNF358, FKBP2, ZNF182, FBXO42, DNASE2, ERCC2, AXDND1, HPS5, TTC6, PRP4K, NDUFB2, PIGA, AGRN, CREB5, VCL, SZRD1, MTPAP, ADHFE1, CYB5B,
ABCD3, DNAH6, CRBN, LRRC8A, PDZD8, STC2, MAML1, DNAJC21, ACTB, REV3L, ACAA1, TAPBPL, FOXL2, DOK4, ZNF691, ATL2, ARRB1, RUFY3, NCAPH2, ZNF420, ORMDL3, FKBP1A, RASSF3, EVA1B, KLHL25,
FBXL17, MED13L, ZFP37, SMC6, CDT1, PHF8, ALDH9A1, TMTC2, RALB, INVS, SP2, TRIM32, MCM2, CDC25C, SYNCRIP, SHLD2, STT3B, ANKRA2, CCR8, REEP2, ELOVL1, TTI2, GOT1, CDK2AP2, PTPN21,
ADAM15, MIGA1, ZNF177, ALKBH7, RPL28, SSR1, SALL1, HAPLN3, CHD7, GTPBP1, OSBPL10, MESD, RARA, FPGS, PCNA, SLC60A2, TMEM138, B4GALT7, GLYR1, INF2, SOD2, HIGD1B, DBNDD2, MAPKAP1, HSF2BP,
REV1, CBX1, YIF1A, TFR2, PTDSS2, CEP170B, TJAP1, KCNF1, NDST1, HEATR3, BEST3, PLAC8, PHAF1, TRAJ48, CSNK1G2, ZNF615, NBN, HSPA8, RGS16, MBP, TMEM131, TMEM170A, PDE4A, ATP5F1D, ITPRID2,
PDE7A, SURF2, TMEM45A, SBNO2, MCPH1, SLC26A11, GBGT1, KDF1, TAF6, SYNGR2, TACO1, ZNF704, OTULINL, FN3KRP, RAD51B, SFR1, IGHV7-81, ASTL, UROC1, GDPD1, SLC4A7, KLHL8, SULT2A1, ENPP4, EIF1AY,
DNAJC12, PPP3CC, NPFF, EVI5, OCEL1, CDC42BPB, PHF21A, TTBK1, GMEB2, AMPD2, MYO18A, PODNL1, PRKAB2, CPNE5, BSCL2, CTRC, MEPCE, SPINK5, TMEM232, MSI2, DMXL1, TSPYL5, CFDP1, NGFR, PARP15,
PAPSS1, WFDC3, ANKRD26, SLC1A5, RABEP2, ZNF175, ANKRD18A, CHCT1, DEFB121, DISC1, SLC39A1, ENTPD8, INTS1, PRMT1, AAK1, CDK16, PRSS2, GPC2, UBE2D2, UNC13B, BRME1, SLC27A5, PNMA8B, YOD1, MNS1,
HMBS, ADAR, PPP1R15A, ID2, TCF25, EMILIN1, PCNP, WDR75, OAF, FKBP5, UBL5, CLDN3, TUBB, LAMC1, MMP11, HTN1, ADGRB1, AEBP2, CLTC, UQCR10, RNF32, ICMT, GORAB, STK33, TMEM176B,
POLR2L, GRIA2, RAB8A, ATG12, ATN1, RAB6C, BMP8B, SLIT3, MST1R, GTF2F1, ARHGEF10L, NDUFV2, FGF12, ZNF689, DRAXIN, ZNF564, VMAC, SPIN2B, ZMYND11, SMYD3, NKAIN2, CDYL2, PLEK2, CIC, TOP3B,
TPBG, EPPK1, RIT1, TNRC6B, ILF2, GALP, GK5, CWF19L2, IL16, MYG1, TP53TG5, SH2D6, FEZ1, ZNF671, YY1AP1, H1-4, UBA52, RNMT, MORN5, ANXA1, GMNC, P2RY1, EFNA4, C5orf22, NPRL2,
SRBD1, GPR162, STYXL2, PRR27, PCID2, RABGGTA, CDKN1B, RPP21, JAG2, ACHE, SLC66A3, FZD3, BCAR3, DPF1, WNT5B, ITIH2, RRP1, AKT1S1, ZNF136, IGKV3-11, SRP68, HDAC11, SPATC1, TP53RK, SECISBP2L,
BSG, HOXA13, MBD3, CDC42, SUPT5H, HDAC6, FBXL2, KAT7, CLXN, NABP1, SMIM26, UPF3B, RPS7, ARHGEF33, MS4A6A, BRD2, SELPLG, SHD, CHRNB1, RMND5A, ACTR3, ARIH1, KCNB2, OR2F1, STUM,
SRRM5, HOXB6, SULF2, ZNF566, INPPL1, CDS1, DNHD1, SV2B, SP140, DNAJC1, RAB11B, BTBD19, MAPK9, AKAP10, CYBC1, ANKRD36, KLF14, DPF2, PDCD6IP, TLN1, PPP2R3B, RHOA, BMX, BLOC1S6, DYNLRB2,
UTP4, PLCD4, DPYSL3, ERMARD, ZNF772, DCTN4, RBM20, FAM216B, COMMD8, DMC1, FOS, KIR2DL3, EVI5L, RNF13, PKM, VSIG10, CST6, CIZ1, MT-CYB, ECT2, SYCE3, UNC93B1, TRAPPC12, LMNTD1, RAB4A,
MARCHF3, BRINP1, ZNF462, NSD2, NMD3, PPP1R13L, MAN2C1, LAMP1, NPTX2, KLF9, ASPNAT, F7, CERKL, NDUFAF6, SBDS, CYP26A1, LOXHD1, OR8G1, BMS1, PDGFRL, UCHL5, C21orf58, TACC2, ENO2, ATP5MF,
MORN2, SCRN3, CEP152, NR4A3, EIF4A2, PHRF1, NDUFA12, RSPH14, BBS9, MYO15A, PCBP2, CHST4, SLC13A3, ANK3, USP34, UBFD1, NAMPT, EMD, CRABP2, OSGEPL1, ZMAT5, SMCO2, ISG15, RXRG, AREL1,
DCLRE1B, QTMAN, MT-ND4, SELENBP1, ACP1, PDLIM1, PACC1, THNSL1, FLNB, CREBL2, SLC18B1, C1orf105, MARCHF8, NT5C3A, MAP2K6, P3H1, TAF2, GRIN2D, G6PC2, H2BC4, PGAM5, FBXW8, PSRC1, SNX33, TRAPPC3,
NECAP1, NOL9, LIG1, DNAJB5, CBX8, PRR14L, JADE1, ZNF33A, MFSD8, FMC1, SEPTIN2, CACNG7, MCRIP2, RNFT1, BTG2, GSE1, XPOT, KBTBD12, KCTD1, EOMES, CLMP, PPP2R1B, ATP2C1, IL18R1, LPGAT1,
ADGRF1, PLCB4, DOK1, CDK8, SKA2, LRRC3C, RASGEF1B, RMDN3, OAZ1, SEPTIN7, GID4, STXBP1, UBR5, SCIN, TMEM39B, RHPN1, SPEN, MRC2, HPN, CCNYL1, RIC8A, GNB3, NIN, COL7A1, ANXA11,
HVCN1, MEIS1, MORN4, SACK1A, ZAR1L, DDX4, MACROD2, CHRNA9, PNP, B3GAT3, TRNP1, MIIP, FURIN, OXNAD1, STX5, SELENOH, ENPP5, ADCY6, DDIT4, CFAP52, PCDHB14, ADCY4, BCOR, CABLES1, ZFYVE26,
KLHL2, KLRC4-KLRK1, PAXX, ZNF227, BDNF, LRPPRC, GNL2, SLC35A4, CCDC85A, DENND4C, TIMELESS, DAND5, TLE2, SCLT1, MYO1E, SPNS2, ELP4, ORAI1, SIL1, ITGB4, VSIG10L, EIF2D, RBM33, ASMTL, TXNDC17,
P4HTM, CLSTN3, CELSR3, SET, ANKRD23, RNF187, SPARCL1, TSTD2, AGPS, AKAP6, THAP12, BACE1, PDAP1, F12, MAP6, CBX2, CBLB, LY6E, TRIM15, NDFIP1, CCDC83, AIFM2, GPR68, S100Z, TMEM176A,
GPR19, DDR1, TIMM9, PPID, CYP1B1, TMEM120A, CTC1, ROCK2, OTUD6B, RBFOX3, MAT2A, GLE1, SLC9A7, SLC5A2, F2RL3, HS3ST3B1, ALDOA, MTO1, TECR, CATSPERQ, TCTA, DAP3, VPS33A, HJURP, CNP,
ZNF436, MXD1, CRYZL1, GDPGP1, AKT2, MPP3, VPS35, IFNA8, GEM, SEC11C, APOO, C2CD3, DYDC1, ZBTB7B, SPRING, ZNF540, SIRPB2, KCNK16, VAPA, TOGARAM2, ZSCAN18, FERMT3, FBLIM1, HBS1L, TMEM9B,
USP15, BTNL2, RBP1, PIGQ, LCE6A, FRMD6, ZNF334, APOBEC2, CPNE3, KRIT1, CD63, CNPY2, DNMT3A, SNTG2, SLC45A2, RPH3AL, PPT2

Transcription factor: ASCL1 (achaete-scute family bHLH transcription factor 1)
